cellular response to epinephrine stimulus
Homo sapiens, Gene Ontology annotations

Any process that results in a change in state or activity of a cell (in terms of movement, secretion, enzyme production, gene expression, etc.) as a result of an epinephrine stimulus. Epinephrine is a catecholamine that has the formula C9H13NO3; it is secreted by the adrenal medulla to act as a hormone, and released by certain neurons to act as a neurotransmitter active in the central nervous system.

Identifier: GO:0071872
Synonyms: cellular response to adrenaline stimulus
Parent terms: is a cellular response to chemical stimulus; is a response to epinephrine
Aspect: biological process
Evidence codes: IDA direct assay; IEA electronic annotation; IMP mutant phenotype; ISS sequence or structural similarity; TAS traceable author statement

Genes annotated directly (11):
- ATP2B4 (ATPase plasma membrane Ca2+ transporting 4): involved in, IDA (occurs in fetal cardiomyocyte; occurs in heart) PMID:19278978
- KCNQ1 (potassium voltage-gated channel subfamily Q member 1): involved in, TAS PMID:11799244; IEA
- PDE4B (phosphodiesterase 4B): involved in, ISS (occurs in regular ventricular cardiac myocyte)
- PDE4D (phosphodiesterase 4D): involved in, IDA (occurs in smooth muscle cell; occurs in trachealis) PMID:12121997
- PKLR (pyruvate kinase L/R): involved in, IEA
- PRKACA (protein kinase cAMP-activated catalytic subunit alpha): involved in, TAS (occurs in heart) PMID:23507255
- RYR2 (ryanodine receptor 2): involved in, TAS (occurs in heart) PMID:23507255; ISS; IEA
- SIRT2 (sirtuin 2): involved in, ISS; IEA
- SLC9A1 (solute carrier family 9 member A1): involved in, IMP PMID:21359875
- SNCA (synuclein alpha): involved in, TAS PMID:21320589
- SRD5A1 (steroid 5 alpha-reductase 1): involved in, IEA
